mesonephric tubule development (GO:0072164)
Homo sapiens, miEAA, GO Annotations indirect mature

microRNAs (95):
- hsa-miR-412-3p
- hsa-miR-548as-5p
- hsa-miR-429
- hsa-miR-6743-5p
- hsa-miR-8485
- hsa-miR-7107-5p
- hsa-miR-6836-5p
- hsa-miR-4787-5p
- hsa-miR-4644
- hsa-miR-4688
- hsa-miR-3667-3p
- hsa-miR-6132
- hsa-miR-548a-5p
- hsa-miR-6827-5p
- hsa-miR-4292
- hsa-miR-127-5p
- hsa-miR-4763-3p
- hsa-miR-548ab
- hsa-miR-6754-5p
- hsa-miR-548y
- hsa-miR-548h-5p
- hsa-miR-4441
- hsa-miR-5591-5p
- hsa-miR-486-3p
- hsa-miR-8084
- hsa-miR-3681-3p
- hsa-miR-548ay-5p
- hsa-miR-4306
- hsa-miR-451a
- hsa-miR-8065
- hsa-miR-6722-3p
- hsa-miR-20a-5p
- hsa-miR-615-3p
- hsa-miR-3192-5p
- hsa-miR-6090
- hsa-miR-1909-3p
- hsa-miR-6777-3p
- hsa-miR-3914
- hsa-miR-548ad-5p
- hsa-miR-5192
- hsa-miR-4278
- hsa-miR-548o-5p
- hsa-miR-4270
- hsa-miR-1207-5p
- hsa-miR-6824-5p
- hsa-miR-200c-3p
- hsa-miR-6792-3p
- hsa-miR-6813-5p
- hsa-miR-548bb-5p
- hsa-miR-21-5p
- hsa-miR-17-5p
- hsa-miR-4300
- hsa-miR-324-5p
- hsa-miR-216a-3p
- hsa-miR-504-5p
- hsa-miR-548ak
- hsa-miR-548ar-5p
- hsa-miR-4467
- hsa-miR-2277-3p
- hsa-miR-6721-5p
- hsa-miR-93-5p
- hsa-miR-3620-3p
- hsa-miR-548au-5p
- hsa-miR-128-3p
- hsa-miR-185-5p
- hsa-miR-200b-3p
- hsa-miR-548aq-5p
- hsa-miR-26b-5p
- hsa-miR-548j-5p
- hsa-miR-548w
- hsa-miR-1234-3p
- hsa-miR-548ap-5p
- hsa-miR-888-3p
- hsa-miR-559
- hsa-miR-6749-3p
- hsa-miR-6820-5p
- hsa-miR-6791-5p
- hsa-miR-484
- hsa-miR-6770-3p
- hsa-miR-6730-3p
- hsa-miR-6085
- hsa-miR-548ae-5p
- hsa-miR-4704-3p
- hsa-miR-4691-5p
- hsa-miR-548i
- hsa-miR-6789-5p
- hsa-miR-920
- hsa-miR-6726-5p
- hsa-miR-377-3p
- hsa-miR-4462
- hsa-miR-106b-5p
- hsa-miR-548c-5p
- hsa-miR-548am-5p
- hsa-miR-548d-5p
- hsa-miR-548b-5p
